Organism: Homo sapiens
Source: Harmonizome dataset TargetScan Predicted Nonconserved microRNA Targets
Set type: microRNA
Association: target gene-microRNA associations predicted using nonconserved miRNA seed sequences
Measurement: association by computational motif search

Genes (486):
DNA2, C17orf78, GRM3, GYPB, TSPAN3, STAU1, AMT, TBC1D3, TRAK2, ZC3H12B, RERG, CTCFL, VSX1, CRIP1, ATP5F1B, PCDHB13, GTPBP1, TMEM59L, MLIP, ANXA2, CHIA, CNP, UBE2Q2, PEA15, SNW1,
MITF, ISLR, CLDN11, RAB8B, TFIP11, CLEC4C, SOX10, CDC42EP1, SLC2A4, TBC1D3H, MTUS2, UBTF, PEG10, SLCO1A2, SLU7, KNCN, FOXRED2, UBE2M, MLLT10, STAU2, TRA2B, SLC23A1, PLPPR2, MCF2L, TCTA,
LRBA, CHST5, PAQR6, VSIG10L, DGAT2, KRT82, MORC3, MAST4, DNAAF5, ZNF578, KCNS1, FBXO44, ZSWIM5, VILL, NLGN4Y, MRPS7, XYLB, WDFY2, HINFP, HNRNPK, RPH3A, PINK1, FADS2, FSTL3, CDC42SE1,
NUP210, TP53INP2, KMT2B, MKRN2, UGT3A2, PKLR, POLE, KCNK6, SUV39H1, DAP, PLEK, SLC33A1, ACTN2, DNAJC8, APOBEC3F, LINGO4, SLC22A15, HCP5, RDM1, RBBP9, NOTCH4, EFCAB13, DNMBP, IFITM1, CD300LF,
NOC3L, PHF13, TSFM, CFAP73, SAMD5, IDI1, NAP1L5, CPEB3, UGT1A6, INTS6L, EFNB1, STIP1, PTK2B, SLC41A1, PRKAR1B, SH3GLB2, EPN2, ALAD, APOBEC3C, AVPR1B, BCAM, APOBEC3D, TMPRSS2, LYSMD3, UGT1A10,
CH25H, DEPTOR, RFX1, UGT1A5, CYP1A1, ELF5, CNTLN, HCRTR1, PRKAB1, CCDC62, UGT1A3, UGT1A1, UGT1A7, ENTPD2, UGT1A8, UGT1A9, UGT1A4, SOX14, XPNPEP2, NUDT10, TMEM238, CES2, AQP3, PYGO2, MUC20,
CFLAR, IRAG1, BEAN1, SBF1, SPRY2, PRPF40A, CPB2, SUSD6, SLC20A2, RALGAPA2, CDC7, LIN54, LOXL4, ZNF182, PTPN18, ELP3, EPB41L5, C19orf12, KLF1, RAB27B, CRKL, DVL3, MYOD1, BATF2, B4GALT3,
TP73, FAS, ALKBH1, HDLBP, CHD7, TCF3, TBC1D22A, CUL3, PRDM1, UBASH3B, SIX2, DPF2, MYO15A, GSTT2, ZBTB4, POLA1, CDH3, SUFU, TFDP3, TCAF1, ZBED1, SRGN, KCNH1, MSN, LNPK,
NUDT16, ARPC4, PRKRIP1, GIPC3, TCFL5, GSTT2B, ZNF792, OSBPL1A, PCDH9, ODAD1, TMEM132A, POLR3H, GPR155, ERO1B, CEP350, PKD1, KLHL4, KLHL24, NCOR1, MDFIC, PALM, PIGR, ZIC1, SIAE, POFUT2,
GJA5, ZNF154, TFDP1, CRYZL1, CTDSP2, JRK, MS4A6A, ZNF92, FMNL3, ZNF470, PDGFRA, HTR3D, TOMM20, IP6K2, TULP3, ADORA2A, KL, CAMK2A, USP48, ZNF529, STAT2, GIPC2, MARK2, DLD, OPN3,
NEXMIF, SLC6A8, PAK1, AKAP10, IMPDH1, VASH1, CRBN, SORCS2, EVPLL, TMTC1, MBP, ZFHX3, DDX21, HIF1AN, ARHGDIA, PTPN1, SHISA3, ACTL7A, SULF2, SP6, UBE2Q1, CCDC172, IGSF5, ACADSB, SATB1,
SMUG1, RAB10, REPIN1, MPV17, GALNT17, SPIB, ALKBH5, BLTP3B, GJA9, CCL22, ANKRD52, SDHAF1, CDK5R2, TMEM41A, KRTAP5-9, DPY19L1, C8orf33, LRP5, CDC25B, TMEM237, ZSWIM3, PXMP4, DNAJC16, EFTUD2, FANCI,
ARSB, SNX21, CIMAP3, NUF2, PTGFR, BAAT, BMP8B, TEC, RFWD3, VAX1, BTN1A1, DGKE, CHRNA3, NMUR2, BABAM2, SYT13, CARINH, DDX56, KDM5C, EVA1C, RTL6, TRIM22, PRRT4, NOL6, PDYN,
RHBDD2, CAMKK1, NLGN2, ZNF177, MRGPRX2, CDC37, NIBAN3, PPIL1, CRIP3, SRM, ZNF671, NOS1AP, ACTG1, HSD17B12, ZNF559-ZNF177, BLOC1S2, RBM20, SIPA1L2, CAMK2B, TMEM183BP, ELL2, TRMT2B, MTFR1L, ATP10B, PLPP5,
TLNRD1, LRRC32, PLPP7, AARS1, BCKDHB, P2RY13, TSPAN11, TPX2, AP1M1, RIC8A, STX16, GSK3B, YPEL2, CHST1, RABL6, EVA1A, CHDH, BMP2, C7, GPT2, CILP2, LGALS4, GDF2, CHKA, FAM114A2,
ANKRD29, SPDL1, MTARC1, OCLM, RANBP1, USP5, RFFL, BEND3, DPY19L2, CHRM5, GTF2E1, SEPHS1, RNFT2, RBPJL, TMEM154, LRRC27, CES4A, ARAP1, DNHD1, ATN1, TUBB, ITGA11, PNOC, MPP1, GID8,
CYB561D2, ZDHHC2, FOXM1, SLC44A2, YTHDC2, IL33R, PARM1, SNX4, PRF1, GADL1, ARHGEF18, XAF1, DPF3, GRTP1, CHD3, CSPP1, PAQR9, MUL1, TYW3, UBA52, PRDM15, KLHDC7B, ALG13, PARP9, ZNF783,
NRM, KY, DRICH1, CALM3, KLHL8, TCL1B, VXN, NT5DC3, DCAF8, HEATR5B, REN, UGT3A1, EGFR, ACY1, WDR89, SEPTIN6, ZNF740, MVK, NPC1L1, PLAAT4, LDHA, VMA22, TSPEAR, POLR2H, MFGE8,
NPTXR, RHBDD1, COLEC10, TOR1AIP2, ACAP3, SRSF6, DTX1, ABCG4, LCE2A, FCHSD1, CTBS, KIFC2, EYA4, ARTN, TMSB4XP8, DARS2, SSC4D, SEMA3G, PAX2, CYB5D2, RAB9B, CLTRN, HPN, TMSB4X, APBB1,
RFC1, SEC22B, ELMO1, CCNL2, TBKBP1, SAMD8, CHIT1, HOXB13, CREB3L1, RIPOR1, TENT5D

Gene set: hsa-miR-4688
Link: http://www.targetscan.org/cgi-bin/targetscan/vert_70/targetscan.cgi?mirg=hsa-miR-4688
